# Mature CD8 Single-Positive thymocyte - Thoracic Thymus

Organism: Homo sapiens
Source: Enrichr library HuBMAP ASCTplusB augmented 2022
Set type: marker genes of a cell type
Resource: https://hubmapconsortium.github.io/ccf-asct-reporter/

Genes (110):
- ABRACL (ABRA C-terminal like)
- ACTN1 (actinin alpha 1)
- ADAMTS17 (ADAM metallopeptidase with thrombospondin type 1 motif 17)
- ADGRE1 (adhesion G protein-coupled receptor E1)
- AIF1 (allograft inflammatory factor 1)
- ALDH5A1 (aldehyde dehydrogenase 5 family member A1)
- ANAPC1P1 (ANAPC1 pseudogene 1)
- ANKRD36BP2 (ankyrin repeat domain 36B pseudogene 2)
- APBA2 (amyloid beta precursor protein binding family A member 2)
- AQP3 (aquaporin 3 (Gill blood group))
- ATF7IP2 (activating transcription factor 7 interacting protein 2)
- B3GLCT (beta 3-glucosyltransferase)
- BDH2 (3-hydroxybutyrate dehydrogenase 2)
- CALN1 (calneuron 1)
- CCDC186 (coiled-coil domain containing 186)
- CCR12P (C-C motif chemokine receptor 12, pseudogene)
- CD2 (CD2 molecule)
- CD244 (CD244 molecule)
- CD28 (CD28 molecule)
- CD38 (CD38 molecule)
- CD3D (CD3 delta subunit of T-cell receptor complex)
- CD3G (CD3 gamma subunit of T-cell receptor complex)
- CD5 (CD5 molecule)
- CD7 (CD7 molecule)
- CD8A (CD8 subunit alpha)
- CD8B (CD8 subunit beta)
- CHI3L2 (chitinase 3 like 2)
- CLDN1 (claudin 1)
- CLIP4 (CAP-Gly domain containing linker protein family member 4)
- COA5 (cytochrome c oxidase assembly factor 5)
- CPLX1 (complexin 1)
- CTD-2206N4.4
- DHRS12 (dehydrogenase/reductase 12)
- ELOVL4 (ELOVL fatty acid elongase 4)
- EPHX2 (epoxide hydrolase 2)
- FAIM (Fas apoptotic inhibitory molecule)
- FAM169A (family with sequence similarity 169 member A)
- FRG1HP (FSHD region gene 1 family member H, pseudogene)
- GCNT4 (glucosaminyl (N-acetyl) transferase 4)
- GRAP2 (GRB2 related adaptor protein 2)
- GZMM (granzyme M)
- HACD4 (3-hydroxyacyl-CoA dehydratase 4)
- HENMT1 (HEN methyltransferase 1)
- HPGD (15-hydroxyprostaglandin dehydrogenase)
- ICAM3 (intercellular adhesion molecule 3)
- IL7R (interleukin 7 receptor)
- JAML (junction adhesion molecule like)
- KRT73 (keratin 73)
- LAIR1 (leukocyte associated immunoglobulin like receptor 1)
- LAT (linker for activation of T cells)
- LAYN (layilin)
- LIME1 (Lck interacting transmembrane adaptor 1)
- LINS1 (lines homolog 1)
- LRRC2 (leucine rich repeat containing 2)
- LRRN3 (leucine rich repeat neuronal 3)
- MAGEH1 (MAGE family member H1)
- MAL (mal, T cell differentiation protein (MAL blood group))
- NELL2 (neural EGFL like 2)
- NUCB2 (nucleobindin 2)
- OCIAD2 (OCIA domain containing 2)
- OLFM2 (olfactomedin 2)
- OXNAD1 (oxidoreductase NAD binding domain containing 1)
- PAFAH2 (platelet activating factor acetylhydrolase 2)
- PECAM1 (platelet and endothelial cell adhesion molecule 1)
- PHF11 (PHD finger protein 11)
- PKIA (cAMP-dependent protein kinase inhibitor alpha)
- PLAAT4 (phospholipase A and acyltransferase 4)
- PLCH1 (phospholipase C eta 1)
- PLEKHG4 (pleckstrin homology and RhoGEF domain containing G4)
- PVRIG (PVR related immunoglobulin domain containing)
- RAB9B (RAB9B, member RAS oncogene family)
- RFLNB (refilin B)
- RGL4 (ral guanine nucleotide dissociation stimulator like 4)
- RGS10 (regulator of G protein signaling 10)
- RHPN1 (rhophilin Rho GTPase binding protein 1)
- RP11-291B21.2
- SELPLG (selectin P ligand)
- SERINC5 (serine incorporator 5)
- SH2D2A (SH2 domain containing 2A)
- SIRPG (signal regulatory protein gamma)
- SLA (Src like adaptor)
- SPN (sialophorin)
- STING1 (stimulator of interferon response cGAMP interactor 1)
- STK17A (serine/threonine kinase 17a)
- STMN3 (stathmin 3)
- SYTL2 (synaptotagmin like 2)
- TMEM71 (transmembrane protein 71)
- TMIGD2 (transmembrane and immunoglobulin domain containing 2)
- TMSB15B (thymosin beta 15B)
- TNFSF8 (TNF superfamily member 8)
- TRAT1 (T cell receptor associated transmembrane adaptor 1)
- TRAV13-2 (T cell receptor alpha variable 13-2)
- TRAV19 (T cell receptor alpha variable 19)
- TRAV21 (T cell receptor alpha variable 21)
- TRAV29DV5 (T cell receptor alpha variable 29/delta variable 5)
- TRAV30 (T cell receptor alpha variable 30)
- TRBV14 (T cell receptor beta variable 14)
- TRBV15 (T cell receptor beta variable 15)
- TRBV18 (T cell receptor beta variable 18)
- TRBV19 (T cell receptor beta variable 19)
- TRBV2 (T cell receptor beta variable 2)
- TRBV20-1 (T cell receptor beta variable 20-1)
- TRBV29-1 (T cell receptor beta variable 29-1)
- TRBV5-1 (T cell receptor beta variable 5-1)
- TRBV5-6 (T cell receptor beta variable 5-6)
- TRBV6-1 (T cell receptor beta variable 6-1)
- TRBV6-5 (T cell receptor beta variable 6-5)
- TRBV7-9 (T cell receptor beta variable 7-9)
- UBASH3A (ubiquitin associated and SH3 domain containing A)
- VIPR2 (vasoactive intestinal peptide receptor 2)
